# ZBTB33 (zinc finger and BTB domain containing 33)

Organism: Homo sapiens
Source: ChEA3 tissue library, circulatory
Content: genes co-expressed with the factor in samples of this tissue

Co-expressed genes (300):
LRRC40, RP2, AASDHPPT, ACBD5, USP25, NCK1, ARPP19, REST, ZNF770, MOB1A, ATF6, C18orf54, ZNF670, SNTB2, METTL9, TRMT10A, TMOD3, PLEKHA8, EXOC5, SMARCA5, CCNJ, ZNF180, PKN2, BNIP2, RNF38,
DNAJC28, SMARCAD1, CHUK, CDC40, RP11-382A20.3, CDC42SE2, CCR6, PGGT1B, TCERG1, LIG4, SENP2, USP3, RMI1, CCDC117, MARCKS, MIER3, ALG10, CDC5L, SUDS3, CDK17, RPS6KA3, NFYA, MTTP, ZNF277, CEP76,
DPY19L1, CNOT6, TMF1, PHF6, PRKACB, ELF1, UBTD2, FBXO28, LBR, NAA30, SERPINB9, PUS7, BTBD7, PPP4R3A, CCDC50, DDX52, PBRM1, ATL2, ZNF22, PHEX, MAT2B, UBXN4, ERCC4, WAPL, MACO1,
GIPC2, GMEB1, ZNF14, ADAM17, INTS2, TRIM24, KPNA4, RSPH10B2, NSUN3, RFC1, GABRG3, CEP78, ST8SIA4, TOPORS, ZBTB18, CHML, RSPH10B, SPAST, KRIT1, LRRC8C, ZDHHC2, PRKCQ, ZNF701, TP53INP1, HNRNPLL,
TEX15, RP11-367E12.4, NAA15, CTNNB1, KLF3, SLC25A24, SNTG1, PRPF40A, STXBP3, FLG2, SCN3B, CLCN3, RBM27, CAAP1, RP11-468E2.4, MDM2, RP11-791G16.2, YOD1, ZSWIM6, USP6NL, CEP170P1, ZNF81, PHF14, MSL3, FAM107B,
DDX10P1, CEBPZ, HMGB1P8, ZNF518B, ERI1, PRKX, STK24, ATF2, CPB1, FNBP1L, PPP4R2, MOSMO, IDE, FRMD4B, CLINT1, NANP, MTMR6, WBP2NL, LRRFIP1P1, ZNF286A, INTS8, VMA21, MORC3, LPCAT2, SIKE1,
TBCCD1, YWHAQP5, ZNF280C, MPZL3, LNX2, YWHAZP6, FAAH2, LRBA, PUS3, ZBED5, GABPB1, ANKRD62, H4C15, RP11-290L7.5, LIMS1, UBE2G1, RP11-144C15.1, CD2AP, AC005281.1, PMS1, HSDL1, OLA1P2, RP11-90H3.2, MECOM, MYEF2,
DDX6, FAM217B, GOLPH3L, MGAT4A, GXYLT1, RPL5P20, PTGER4, LIX1L, EFCAB10, IZUMO2, SET, TFPI, PRR27, CDKN1B, NSRP1P1, RSBN1L, SRSF8, SMARCE1P2, SH3BGRL2, PRAM1, DOC2A, EOGT, RP11-344N17.11, RP11-339B9.1, RP11-654E17.2,
GALNT1, LIN54, NACAP2, ZNF8-ERVK3-1, TRAF6P1, ZNF486, CTD-2651B20.5, KLHL4, PGM2L1, RP11-187E13.3, ORC2, PRELID3B, RP11-24C14.1, RP4-736I12.1, RC3H2, VENTXP4, LINC03042, PDS5A, CTD-2017D15.1, MFHAS1, TCF12, CUL5, CTB-47B8.5, ZFR, AC073551.1,
RP1-140K8.2, KB-1410C5.4, OFD1P13Y, RP4-701O16.5, SNRPGP1, NIPA2P2, CRIP1P2, CARD8, WDR93, CCDC27, RP11-214N16.2, ZNF101P2, RNF2, ELK4, RP11-804M7.1, STAT5A, AC087651.2, H2BW1, RPL30P1, HERPUD2, ZNF80, TRGV3, NHSL2, RIN2, AC019109.1,
BMP3, DDX20, HHIP, CDC42P6, TIMM17BP1, BAG5, CSNK1G3, RP11-439K3.4, ABHD17AP3, RPL7AP12, RPS29P13, ABCG5, RP11-767N6.2, SMARCE1P3, HSPE1P18, RP11-178C3.6, SV2C, EEF1A1P39, SNX4, AC016712.1, FOLH1, RP11-446E24.4, RP3-437C15.1, PABPC1P5, RP5-1053E7.2,
CCNT2P1, RP11-457K10.2, TRAJ53, RP13-483F6.2, RPS26P34, AP000344.4, RP11-959I15.1, OR10AE3P, IPO7P1, NLK, APOOP5, STRN3, CPSF2, AC105342.1, TRAV26-1, DCAF12, RP11-356M17.1, OR5K2, BAZ1A, SUMO1P1, RP11-112N19.1, TRBV14, AC011816.1, TRAJ26, RAD1P2
